McCune Albright syndrome
Homo sapiens, Rat Genome Database disease ontology annotations

A syndrome that is characterized by polyostotic fibrous dysplasia, precocious puberty, and café-au-lait spots and has material basis in spontaneous post zygotic missense mutation at ARG201 or Gln227 of the GNAS gene during embryogenesis.

Identifier: DOID:1858
Synonyms: Albright's disease; Albright's disease of bone; Albright's syndrome; Albright's syndrome with precocious puberty; Albright-Mccune-Sternberg syndrome; Albright-Sternberg syndrome
Parent terms: is a autosomal genetic disease; is a syndrome; is a Fibrous Dysplasia of Bone
Evidence codes: EXP inferred from experiment; IAGP association of genotype and phenotype; IEP expression pattern

Genes annotated directly (2):
- IGFBP3 (insulin like growth factor binding protein 3): treatment, IEP PMID:16720661
- GNAS (GNAS complex locus): EXP from CTD PMID:1594625; IAGP from ClinVar; IAGP from OMIM; 6 more
